immunodeficiency 86
Caenorhabditis elegans, Alliance of Genome Resources disease annotations

A T cell deficiency that is characterized by susceptibility to mycobacterial disease after exposure to BCG vaccine and that has material basis in homozygous mutation in the SPPL2A gene on chromosome 15q21.

Identifier: DOID:0061056
Synonyms: IMD86; immunodeficiency 86, mycobacteriosis
Parent terms: is a autosomal recessive disease; is a T cell deficiency; is a Mycobacterium Infections
Evidence codes: IEA electronic annotation

Associated genes (1):
- imp-1 (IntraMembrane Protease (IMPAS) family): implicated via orthology, IEA based on SPPL2A (Hsa)
